Organism: Homo sapiens
Source: DisGeNET, all sources
Class: Congenital Abnormality

Score 0.1 to 0.3 (25):
COL10A1 FGFR1 FUT8 GHR LTBP3 MATN3 NPR2 XRCC4 ADAMTS2 CD96 PHGDH B9D1 IFT52 NIN MKS1 IFT122 WDR19 SLC39A8 DDRGK1 PIGY TSLIG3C TAPT1 TMEM256 RNU4ATAC TMEM256-PLSCR3

Score below 0.1, mostly text-mined (13):
FGFR3, EVC2, EXT1, GLI2, ROR2, DDR2, PRDX1, PRRX1, SHOX, GDF5, EBP, TRPV4, XYLT1

Disease: Short extremities
UMLS: C0239399
